Disease: Fanconi anemia
Species: Rattus norvegicus
Database: Rat Genome Database disease ontology annotations
Description: A congenital hypoplastic anemia characterized by progressive pancytopenia with bone marrow failure, variable congenital malformations and predisposition to develop hematological or solid tumors. It is a result of a genetic defect in a cluster of proteins responsible for DNA repair.
Identifier: DOID:13636
Synonyms: Fanconi's anaemia; Fanconi's anemia; Fanconi anaemia; Fanconi anemias; Fanconi hypoplastic anemia; Fanconi pancytopenia
Parent terms: is a congenital hypoplastic anemia; is a DNA Repair-Deficiency Disorders
Child terms with annotated genes: Fanconi anemia complementation group W (1); Fanconi anemia complementation group S (1); Fanconi anemia complementation group V (1); Fanconi anemia complementation group T (2); Fanconi anemia complementation group L (1); Fanconi anemia complementation group D2 (3); Fanconi anemia complementation group E (1); Fanconi anemia complementation group U (1); Fanconi anemia complementation group G (1); Fanconi anemia complementation group C (3); Fanconi anemia complementation group F (1); Fanconi anemia complementation group D1 (1); Fanconi anemia complementation group R (1); Fanconi anemia complementation group I (1); Fanconi anemia complementation group P (1); Fanconi anemia complementation group Q (1); Fanconi anemia complementation group N (1); Fanconi anemia complementation group A (11); Fanconi anemia complementation group O (1); Fanconi anemia complementation group J (1); Fanconi anemia complementation group B (1); Fanconi anemia complementation group X (1)
Evidence codes: ISO sequence orthology; ISS sequence or structural similarity

Genes annotated directly (29):
- Aopep (aminopeptidase O): ISO from ClinVar PMID:08103176
- Brca2 (BRCA2, DNA repair associated): ISO from ClinVar PMID:11030417; ISO from ClinVar PMID:11185744 | susceptibility, ISO PMID:12065746
- Brip1 (BRCA1 interacting DNA helicase 1): ISO from CTD PMID:20639400; ISO from ClinVar PMID:25741868
- Fanca (FA complementation group A): ISO from ClinVar PMID:08896563; ISO PMID:12827451; ISO PMID:15523645; 1 more | disease progression, ISO PMID:11110674
- Fancb (FA complementation group B): ISO from ClinVar PMID:15502827
- Fancc (FA complementation group C): ISO from ClinVar PMID:08103176; ISO PMID:16429406; ISO from CTD PMID:22482891 | onset, ISO PMID:11110674
- Fancd2 (FA complementation group D2): ISO from ClinVar PMID:11239453; ISO PMID:11239453; ISO from CTD PMID:14667412; 1 more
- Fancd2os (FANCD2 opposite strand): ISO from ClinVar PMID:11239453
- Fance (FA complementation group E): ISO from ClinVar PMID:11001585
- Fancf (FA complementation group F): ISO from ClinVar PMID:10615118
- Fancg (FA complementation group G): ISO from ClinVar PMID:09806548; ISO from CTD PMID:10807541; ISO PMID:9806548
- Fanci (FA complementation group I): ISO from ClinVar PMID:15477547; ISO from ClinVar PMID:16199547; ISO PMID:26590883
- Fancl (FA complementation group L): ISO from CTD PMID:12973351; ISO from ClinVar PMID:12973351; ISO from ClinVar PMID:16199547; 1 more
- Fancm (FA complementation group M): ISO from CTD PMID:16116422; ISO from ClinVar PMID:16199547
- Flt3lg (Fms related receptor tyrosine kinase 3 ligand): ISO PMID:7492765
- Gstm1 (glutathione S-transferase mu 1): disease progression, ISO PMID:16173971
- Gstt1 (glutathione S-transferase theta 1): treatment, ISO PMID:16173971
- Ifng (interferon gamma): ISO PMID:24021704
- Il10 (interleukin 10): ISO PMID:24021704
- Mx1 (MX dynamin like GTPase 1): ISO from CTD PMID:9389754
- Polg (DNA polymerase gamma, catalytic subunit): ISO from ClinVar; ISO from ClinVar PMID:25741868; ISO from ClinVar PMID:28492532
- Prf1 (perforin 1): ISO PMID:21542827
- Rad51c (RAD51 paralog C): ISO from CTD PMID:20400963
- Rfwd3 (ring finger and WD repeat domain 3): ISO from ClinVar PMID:25741868
- Slx4 (SLX4 structure-specific endonuclease subunit): ISO from ClinVar PMID:16199547; ISO from CTD PMID:21240275
- Spata2L (spermatogenesis associated 2-like): ISO from ClinVar PMID:11091222
- Tnf (tumor necrosis factor): ISO from CTD PMID:22628295; ISO PMID:24021704; ISO PMID:8438880
- Usp1 (ubiquitin specific peptidase 1): ISS from MouseDO
- Zfp276 (zinc finger protein (C2H2 type) 276): ISO from ClinVar PMID:10090479

Further genes annotated to more specific terms (13):
- Brca1 (BRCA1, DNA repair associated)
- Dclre1b (DNA cross-link repair 1B)
- Ercc4 (ERCC excision repair 4, endonuclease catalytic subunit)
- Faap100 (FA core complex associated protein 100)
- Hira (histone cell cycle regulator)
- Mad2l2 (mitotic arrest deficient 2 like 2)
- Palb2 (partner and localizer of BRCA2)
- Pex5 (peroxisomal biogenesis factor 5)
- Rad51 (RAD51 recombinase)
- Ube2t (ubiquitin-conjugating enzyme E2T)
- Vrk2 (VRK serine/threonine kinase 2)
- Xrcc2 (X-ray repair cross complementing 2)
- Zfp469 (zinc finger protein 469)
